regulation of neuroblast proliferation (GO:1902692)
Drosophila melanogaster, FlyEnrichr library GO Biological Process GeneRIF Predicted zscore

Set type: genes predicted for the term from their co-expression with genes already linked to it

Genes (12):
- BubR1 (Bub1-related kinase)
- Cap-D2 (CAP-D2 condensin subunit)
- Chro (Chromator)
- Ino80 (INO80 complex subunit)
- jumu (jumeau)
- Lam (Lamin)
- pon (partner of numb)
- Prp40 (pre-mRNA processing factor 40)
- pzg (putzig)
- Spc105R (Spc105-related)
- Wnt5 (Wnt oncogene analog 5)
- XNP (XNP)
